Gene list: abnormality of the lung
Species: Homo sapiens
Database: Harmonizome dataset HPO Gene-Disease Associations
Description: An abnormality of the lung. (Human Phenotype Ontology, HP_0002088)
Link: http://compbio.charite.de/hpoweb/showterm?id=HP:0002088
Set type: phenotype
Association: gene-phenotype associations by mapping disease genes to disease phenotypes
Measurement: association by data aggregation

Genes (808):
EGFR, CDT1, RFXAP, LMNA, MEGF10, PHYH, MS4A1, HRAS, STRA6, PIK3CA, DNAAF3, BMP15, ERBB2, POLG, CLCN7, MT-TF, F2, PLG, GNS, BBS2, PIGL, EVC2, SLC37A4, HPS4, HIRA,
DLL3, CYBB, WRN, TACO1, DKC1, MAP3K8, ETFB, NDUFS2, COX7B, SOX18, CLEC7A, MMUT, PET100, NPHS1, ERF, PHGDH, RAB3GAP2, WASHC5, FKBP10, SEMA3E, TGM1, MANBA, TRPV3, GLB1, KRT6B,
PSMC3IP, JPH2, HPS1, KRT14, BTK, FBN1, DCTN4, KRT16, KCNJ10, POLE, COL11A1, NFKB2, HOXD13, TRIM32, DOK7, SPINK1, AIFM1, ICOS, CTLA4, MTM1, CD3G, EIF4A3, APOE, SNRPN, PROC,
NSUN2, REN, GATA2, MESP2, ARL6, DOCK6, RNF168, RFC2, DNM2, ETFDH, RARB, IFT43, NDUFV1, ASCL1, CFL2, NECTIN1, FLNC, CRKL, MUSK, DHCR7, RPGR, SCN5A, WDR19, ERCC3, ELP1,
SLC52A3, CARD11, DYNC2I2, SLC34A2, SNX10, MAP2K2, NCF2, A2ML1, MT-TL1, WRAP53, LIPA, ADAMTS13, IL12RB2, LYRM4, LRBA, PROS1, JAG1, SPEG, CBS, SLC25A1, CACNA1D, CNTN1, PIGT, FOS, ERBB3,
ACVR1, MT-CO2, MDM2, GDF2, POMT2, TPM3, NOTCH2, SBDS, DMD, COL3A1, BUB1, FMO3, RANBP2, PEX26, EWSR1, CXCR4, FLCN, BAP1, FGFR2, CD79B, BAG3, CD81, CD8A, HPGD, IKBKG,
TBX6, RSPH4A, VHL, C4A, CHRNE, FADD, CYP4F22, RFXANK, BDNF, SDHA, SEC63, TP53, TMEM231, DNAI1, PEX3, BCL2, MGP, GMPPB, LRP5, MYH7, PLOD1, SLC25A3, TREX1, TCTN3, DNAH11,
DNAI2, SARS2, SFTPC, CEP57, EOGT, SLC52A2, GDNF, WFS1, HADHB, CHRNG, STAT1, TSC1, DLEC1, WIPF1, CD79A, FLG, BRAF, TNPO3, SMAD9, NDUFS6, PDGFRB, ZAP70, PTPN11, TSC2, SMAD4,
CCBE1, NDUFA1, RSPH9, CCNQ, ADAMTSL2, DNAH5, SGSH, KRT17, CSF2RB, SLC46A1, BCS1L, CHAT, CDSN, ODAD2, LBR, ERCC2, BCR, IL1RN, JAGN1, SMPD1, CPS1, SMARCA4, DNAL1, NAA10, SF3B4,
NOTCH1, ZC4H2, SMN1, SERPINF2, CHRND, NDUFA2, CUL7, IL17RA, B3GLCT, DNASE1L3, UNC119, NBN, RET, SMARCB1, PEX12, PIEZO2, IL17F, CAV1, HGSNAT, MT-ND5, AICDA, MT-TS1, SOX11, CCDC22, HYLS1,
ZMYND10, ODAD3, MT-TH, CDC6, MAP2K1, TRAF3IP2, DSC2, CRELD1, ALDH7A1, PSAT1, INPPL1, RIT1, KRT5, TAP2, PEPD, PNP, ITGA8, NDUFA9, DCTN1, CASP8, FOXC2, BBS4, CD3E, TNFSF11, TTC21B,
PSMB8, CR2, GPC6, ACTA1, ATM, CSPP1, NOD2, BLM, FLNB, GDF1, C1R, TGFBR1, MT-TW, LAMA2, THPO, NLRP3, GPC3, BUB3, POLR1D, PGM3, SERPINA1, COMT, KIAA0319L, ELANE, EPOR,
IRF5, COX10, BLNK, NDUFS8, ASNS, CRLF1, HYDIN, MIF, HES7, YARS2, MYD88, ATRX, ARX, TSFM, EPG5, SCN4A, SCARB2, STK11, TTC8, FASTKD2, RAB27A, MCCC1, AGGF1, ADA, LZTFL1,
MAPK1, CIITA, KMT2D, FREM2, MMAB, GLA, MT-CO3, VPS13A, PTH1R, NEK8, FANCB, FUZ, NDUFA11, TSPYL1, RSPH1, STX1A, MT-CO1, TNNT1, COX6B1, AGRN, PGM1, CCNO, CTC1, STING1, LIMK1,
FGF20, RUNX2, LIPN, AGTR1, DNAAF19, WAS, FHL1, IRAK4, MT-TS2, MTRR, IKBKB, IDUA, NDN, NUBPL, ZEB2, COX20, NIPBL, PRTN3, DNAAF5, FAT4, SH2B3, PRRX1, WNT5A, COL1A2, EIF2AK4,
SUCLG1, HACD1, IL21R, COL6A1, VCL, ABCA3, BMPR2, MPC1, TCIRG1, STAT3, HLA-DPB1, TBX21, SOX9, HLCS, GJA1, ALMS1, RAF1, IL21, NPC2, SLC12A6, LPIN2, ISCU, BBS1, WNT4, LRRC8A,
MYO5A, CCR6, NSDHL, POU6F2, CHST3, PLEC, DOCK8, ASAH1, RAG2, GBA1, COX14, RASSF1, PRPS1, AGT, SCNN1G, MCM4, GALNS, ARID1B, FGFR3, MPL, RMRP, FRAS1, PEX6, PTEN, NDUFAF4,
ZMPSTE24, TBX1, IL6, NDUFA12, OTX2, BOLA3, GUSB, FOXI1, DIS3L2, TBCE, DNAAF2, IDH2, GTF2IRD1, WT1, POLR1C, ROR2, PMP22, NDUFS1, PPP2R1B, LETM1, ACP5, NEB, SOS1, EDN3, NDUFA10,
FKRP, PEX16, IFT172, FSHR, TMEM70, SH2D1A, CYB5R3, CHRNB1, IRF1, POMK, UNG, NKX2-5, NDUFAF2, SEPTIN9, CEP290, NCF4, LAMA3, NME8, PTPN22, DPM1, NDUFAF5, IFT80, COLQ, SPINK5, FCN3,
FIG4, GTF2H5, PAX6, MMAA, COG4, DRC1, STAT4, NFIX, DST, FOXF1, SPAG1, FKTN, GNAQ, CSF2RA, PKHD1, BIN1, MYL2, DNAAF4, RBPJ, COL6A2, AGA, CISD2, FAM20C, FOXRED1, PIP5K1C,
DSG1, TRIP11, GLUL, UBE3B, IL12B, SURF1, PORCN, TINF2, DDR2, HLA-B, ELN, SLC35C1, MT-ND6, KIF11, PEX11B, PRKCSH, RYR1, LIFR, CREBBP, PLOD2, NDUFAF6, ACE, SLC26A2, RFX5, CCDC39,
SFTPB, SMARCE1, LIG4, OCRL, OFD1, SLC67A1, FUCA1, DPAGT1, WDPCP, HSPG2, FBP1, MT-TQ, ARSB, UFD1, SGCG, MT-ND4, CCDC40, RAPSN, PEX19, TGFB1, IGHMBP2, ABCA12, PCNT, ENG, SUCLA2,
IFT140, EVC, LAMTOR2, CTSC, HLA-DRB1, TNFRSF11A, EXOSC3, ODAD1, TCF3, ACTA2, GTF2I, COL1A1, STAC3, GP1BB, CFTR, IL23R, GATA6, MECP2, AGPAT2, VRK1, BIRC3, CASR, MKKS, TNFSF12, GNPTAB,
CHD7, PEX13, EMG1, CHRNA1, NCF1, IGHV4-34, SCNN1A, EFEMP2, NDUFAF3, PLP1, ORC6, NFKBIA, DNA2, SNAI2, KRAS, SLC25A20, ALPL, ALAS2, GMPPA, MATR3, NSD2, SLC2A10, GATA4, NAGLU, INVS,
CORO1A, MRPL3, INSR, MAMLD1, SHOC2, CTSD, TRPS1, NFU1, MT-ND1, TPI1, USB1, FCGR3A, TK2, PAX3, DMPK, SCN9A, LFNG, AAAS, G6PC3, RAG1, GAA, AARS2, AGK, NEK1, HBB,
SERPINC1, TPM2, NELFA, FBLN5, HADHA, IGHM, MBTPS2, LTBP4, ITGA3, DICER1, IGLL1, PAX2, WDR35, NKX2-1, ARHGAP31, ELOVL4, CYP27A1, TNFRSF1A, BBS9, PLEKHG5, CHST14, BBS5, NR5A1, TLR4, CFI,
WNT3, BBS10, LYRM7, PHOX2B, TAPBP, SLC26A4, FOXP1, SELENON, MLX, BCL6, CHEK2, UMPS, NDUFB3, MMP1, TNFRSF13C, CLIP2, ADCY6, MKS1, NRAS, PDSS1, ABCD4, EHMT1, TERT, JAK3, ITGA7,
NDUFS7, CFAP298, CCL11, CNTNAP1, ACVRL1, IL2RG, MEFV, KRT6A, KAT6B, COL6A3, BTD, PLCG2, MITF, DNMT3B, DYNC2I1, BBS7, IL10, SLCO2A1, BUB1B, NOTCH3, GLI3, SYNE2, TET2, KLHL41, IDH1,
PEX1, CRYAB, PIK3R1, TRPV4, TBX5, TERC, JAK2, TGFBR2, PRSS1, CHMP2B, PEX7, ATP5F1A, BAZ1B, DHCR24, PDGFRA, NPHP3, FLNA, SOX10, PIK3CD, GRIP1, CPT2, TBX4, CD3D, DNAAF11, TARDBP,
GLE1, UBA1, LCK, VANGL1, AP3B1, BBS12, DCLRE1C, TAP1, TNFRSF13B, COL2A1, ARID1A, CYBA, PSAP, RTEL1, CARD9, COX4I2, PRKCD, KCNJ5, LYST, PRKN, NIPAL4, ETFA, MALT1, DRC2, BANF1,
ARVCF, SLC7A7, COL11A2, ALOX12B, RNU4ATAC, NOP10, TBL2, ORC1, ERBB4, H19, ZBTB24, HCCS, SHH, BSCL2, PEX10, BMPER, NDUFV2, TYK2, COX15, MCCC2, PTCH1, NDUFS4, ADAMTS2, PEX5, IFT27,
FGFR1, SFTPA2, SCNN1B, NDUFAF1, COA5, DYNC2H1, TCOF1, NDUFS3, LIAS, MGME1, TGFB2, SERPINH1, TBX2, NDUFB9, ACOX1, FAM111A, PEX2, ORC4, HFE, IDS, CD19, CLCF1, CCN2, AK2, PEX14,
CRTAP, CHRM3, NAGS, DNAAF1, AKT1, ECM1, DES, NHP2
